Organism: Homo sapiens
Source: Harmonizome dataset Achilles Cell Line Gene Essentiality Profiles
Set type: cell line
Association: gene-cell line associations by sensitivity of cell line to gene knockdown
Measurement: relative cell proliferation

Increased fitness (322):
NAT10, CANX, ICAM4, ARHGAP24, H1-10, KISS1, LHX5, TRIM36, PARP12, SEMA3A, MYCBP2, APPBP2, SLX9, TRIM31, CYP2C9, UTRN, PRICKLE4, KIF5A, MORC3, H4C13, PHPT1, EZR, RNASEH2A, PLCH1, SLC13A3,
EP300, TBC1D9B, OXSM, TUSC2, NHERF2, PPM1G, ZNF787, TTLL4, MNT, COX8A, MYBPH, GTPBP3, SOX14, PCDHB11, SGCB, PTP4A2, ARHGAP39, IFNK, ACCS, HLA-DRB1, RAB43, MLC1, APOM, OR2S2, OC90,
BTNL3, DMRT1, SNRNP70, H2AC20, ZNF747, GFPT1, TCF20, FZD3, NDUFB4, IFT27, NMNAT3, FGFR1, COPE, OR2T1, IL18, SCARA3, KRT19, GTPBP1, SFXN2, SLC7A2, LRP3, ELAVL2, PHF11, POLD4, PLCD3,
FOXB1, SPDEF, ITGB4, OTX2, BCL2L10, NKX2-5, TAS2R5, ZNF655, WNT2B, MYF6, KCNG4, ADGRD2, MAD2L1, SLC6A9, GRM6, CD47, BGLAP, IGFBP4, HPCAL1, ZNF282, NUP107, ERP44, IGFBP1, PIK3CA, ZRANB2,
SLCO2A1, SYT3, TFAP2A, IRF6, THBS1, ITGA4, CACNA2D1, CHDH, H4C9, SHBG, LRP1B, HRK, GALNS, ZNF41, PGF, TSTD2, IL10RB, SHOX, ELMO3, DDX24, RPGR, ZFP28, UCP3, RXRB, SARS1,
FOXI1, ZNF546, ADORA1, NDUFB2, FAM120A, CEPT1, ZNF571, FLNB, PPP2R3B, DLX3, AGBL2, INTS3, ACTR3, ABCC13, ITPR3, PTDSS1, ITGAV, ATP1B1, SIRT4, PTGS1, IDH3G, NPTN, MSANTD2, FZD9, MAN1A1,
H2AC8, RAB11A, SDS, PMF1-BGLAP, UBR2, ADGRL2, PITRM1, KIR2DL1, AMPD3, JDP2, NME4, SLC39A5, ZNF439, MCM6, DNASE1L2, WWOX, CRCP, POLR3B, BBS4, GPR146, PCSK6, CCR7, ZNF211, PEX1, AHCYL2,
RMC1, CLDN14, PTGER1, TGFB1, LOC390705, DELEC1, SLC16A7, NODAL, IFNAR1, ERCC1, DHX36, AIFM1, MCTS1, BRCC3, IL1R1, LBX1, LRRFIP2, FGD5, ZNF793, HS6ST3, TRPC7, CX3CL1, TP53, IDS, VPS37A,
MBD1, OR3A2, RABIF, TNPO1, XRN2, HPCA, EDA, ST13P4, TTC23, PKD2L2, L3MBTL1, PFAS, FOXD2, C1QA, GALNTL5, ATP1A1, KLRB1, ALX4, OCM, TNFRSF10D, SLC30A8, CD3G, RBM5, TGFBR1, LIPM,
RAX2, DDX51, TAP2, ME2, RABL3, ADAMTS16, ARHGDIB, HOXB6, PSMF1, GRIA4, NDUFB9, FOXM1, MS4A4A, SLC3A2, MAP3K12, BRF2, TMEFF2, H3C1, POLR1C, TNPO3, UBTF, PITX3, P2RX7, IL9R, PIR-FIGF,
EPCAM, UBAC2, LRSAM1, ST6GALNAC4, AGBL3, MXD3, ACOX1, KCNJ5-AS1, THNSL1, NRP2, SP5, MTRR, BRAP, SLC4A7, FCGBP, CRYBB1, STRN3, FNTA, ETV6, NIN, GNA13, ZSCAN4, LOC647208, MS4A7, ENTPD5,
PRG3, ATP6V1H, PEX3, LOC652119, USP32, FZD8, THOC6, LIPH, RAB40B, SNAPIN, FOXK2, SLC22A7, SV2B, TRHR, PTPRU, LRPPRC, COG2, CELSR1, SCRT1, MTHFR, TMOD1, PRODH, GBA1, MAP3K15, ZNF665,
DBN1, PPP1R12A, PCDHGA10, VPS29, CDC25B, PLEKHA5, LEPROT, GNAQ, RIPK1, KIF1C, COL5A2, TBP, GK2, CWC22, H3C4, PMPCB, SMAD9, KITLG, GPX1, ATP6V0A1, GLIS1, ARSL

Decreased fitness (295):
EBF1, ERG, ZNF672, RPS27A, TNK2, ITGA9, PRR15L, GRAP2, SLC5A3, CHN2, DOP1A, BCL2L11, TGFA, DMAC2L, IFNA5, CDK6, CPA6, RICTOR, STX1B, PSKH2, HNRNPA1L2, ATP6V0C, STK17A, PABPN1, SPTBN4,
AFF1, RHPN1, TFPI, BRI3, SPR, KIR2DS1, AZIN1, TAS2R10, PRCC, DHX38, GGT1, CRNN, PARP10, CTU1, PDP1, KCNJ15, CCNG1, TANK, PDPK1, TAL1, RHOQ, U2SURP, CCND3, MXD4, RAB15,
STX19, GNA14, TAF11, CYP17A1, CLTA, TFDP3, TCF3, ATP2A2, KCNN2, SNTB1, MYL4, CHI3L1, TENT4A, IL2RA, NUMA1, PDIK1L, CTCF, ZNF680, WHR1, IMPG2, PARP8, RBM15, SRM, GFOD2, PPP3CA,
TRPV2, PDE4DIP, SRCAP, TPO, SPATA8, GTF3C4, SETBP1, NOTCH2, TACC3, ADCYAP1R1, ROCK2, PSIP1, PIP5K1C, SLC17A7, HSPA4, PLK2, SEMA7A, POLD1, BCL2, TAS2R31, PLXNB2, BARHL1, OR7G2, ASGR1, CHAF1A,
TRAF1, RPA3, TSC2, MKRN1, ACTL6A, CAPN5, WFDC10B, TLR4, IRS2, PIK3R5, CBFB, GPX4, KCNN1, PDK2, RBBP4, SLC22A13, SPPL2A, GGT3P, ACP6, FRAT1, GTF3C3, POLR2H, SIRT7, KISS1R, EPM2A,
H2AZ1, LENG8, SPINK6, ZNF334, SIAE, CASP14, LHB, EEF1D, BCHE, UBE2D1, WDR90, IGFBP6, HERC1, ACTR6, AHCY, PSMA2, MAP3K14, AP3B1, SUB1, ABAT, TARDBP, IGF1R, MYB, CD36, SHC4,
PLPPR2, SF3B4, COL7A1, MFSD11, PSMC4, CPNE3, H2BC14, ZNF557, IRF2BP2, PLEKHG1, ZNF141, AJAP1, CBLL2, WNT5A, IRF4, BMPR1A, LOC100653162, FBXW2, PNLIPRP1, GADD45G, SIRT2, EIF4A3, OR1N2, PLPP2, LGI1,
RRM1, PC, MFNG, ULBP3, ZIK1, ZEB2, PDCD1LG2, EHBP1, PIN1, HIPK1, MED19, EXOSC4, ABL1, TTK, RARS1, EIF6, MED12, TNFRSF14, TAS1R1, PCSK4, IP6K3, LEO1, GLP2R, RPS6KL1, INHBB,
GLUD2, NDST3, MGAT3, RASGEF1C, GGTLC1, LILRA3, NCBP1, PRMT1, PTCH1, TGFBR3, RRAGB, MUL1, DRD2, PEDS1, PRDM10, PRDX6, MT1F, SEC24C, MOB3A, AURKB, DHX9, OGDH, OR4D11, CBL, FER,
CYB5A, OR52B2, TUBB, PHF1, FARS2, LDHA, IL6R, ECHS1, PRF1, PFDN1, SLC16A8, WNT9B, MTHFD1, TRIM48, RYR1, TSSK3, ZNF195, GUCY1B2, NOTCH1, HUWE1, HDAC8, C19orf48P, MDM4, DHX16, ZFP91-CNTF,
PDE6G, CISH, HRH2, P3H1, BIRC5, NRBP1, TGFB1I1, MBOAT7, EPHA7, CYP8B1, USP7, AANAT, YBX1, RBM8A, RDH5, NHLH2, NAMPT, PHLPP1, MAP3K11, SLC34A1, PCYOX1, ACADL, SRSF7, STRN4, ZP3,
AP1G1, ELP4, URM1, CACNG4, GPR143, SNRPB, NAAA, TFAP4, PLA2G7, TMLHE, TECTA, JMJD1C, SLC12A3, RLIM, SORCS2, MFHAS1, CD99, PTS, LTB, PTGR1

Set: RS411
Human B cell precursor leukemia cell line; established from the bone marrow of a 32-year-old woman with acute lymphoblastic leukemia (ALL L2) in first relapse. (BRENDA Tissue and Enzyme Source Ontology, BTO_0004505)
